Organism: Aspergillus nidulans FGSC A4
Source: Gene Ontology annotations
Aspect: biological process
Evidence codes: IEA electronic annotation

Genes annotated directly (1):
- yvc1 (protein yvc1): involved in, IEA

Further genes annotated to more specific terms (6):
- cch1 (calcium channel protein CCH1)
- ANIA_05367 (uncharacterized protein)
- ANIA_08842 (protein mid1)
- ANIA_04508 (protein bxiA)
- ANIA_09146 (uncharacterized protein)
- ANIA_02947 (putative phosphoinositide-specific phospholipase C)

GO term: calcium ion transmembrane import into cytosol
A process in which a calcium ion is transported from one side of a membrane to the other into the cytosol by means of some agent such as a transporter or pore.
Identifier: GO:0097553
Parent terms: is a calcium ion transmembrane transport
Child terms with annotated genes: release of sequestered calcium ion into cytosol (2); calcium ion import across plasma membrane (5)
